# Breast_Pothuri10_228genes

Organism: Homo sapiens
Source: GeneSigDB
Tissue: Ovarian
Study organism: Human
Platform: affy_U133A
Source paper: PMID 20436685, ST5-21

Supplemental Table S5.  Genes differentially expressed in ovarian cystic epithelium and ovarian cancer compared to ovarian surface epithelium.  \FC(C)\" refers to the fold-change in ovarian cyst compared to ovarian surface epithelium       "

Genes (226):
ABCG2, AC012377.1, ADARB2, AGFG2, AKAP13, AKR1C2, AL109749.1, ALDH1A3, AMELX, AMMECR1, ANAPC13, ANK1, ANK2, ANXA8, ARC, ARHGEF3, ARK2N, ART1, ASB1, B3GALT2, B3GNT1, B4GALT4, BAX, BCL7B, BMI1,
BMP1, BNC1, BPNT1, BTN1A1, C1R, C3, C4B, C7, CALB1, CASKIN2, CCL24, CCND2, CD151, CEBPD, CEP250, CEP63, CFLAR, CHD5, CHD9, CHRDL1, CIB2, CLDN15, CLIC4, CNN3, CPE,
CRHR1, CRIM1, CXCR6, CYP1A2, DAB2, DAPK1, DCAF13, DCN, DEFA4, DKK3, DSC3, EFCAB14, EFEMP1, EIF1, EIF1B, ETS2, EZR, FOS, FRMD4B, FYN, GABARAPL3, GABRA6, GABRB1, GADD45B, GAS1,
GAS7, GATA6, GATM, GDF3, GHRHR, GNAS, GNB5, GRIN2A, GRIP2, HEG1, HFE, HLF, HMG20B, HPN, HS3ST1, HSPA1B, HTRA1, ID2, ID3, IER2, IFI16, IFITM2, IGF1R, IGFBP4, IGFBP5,
IGFBP6, IGHG1, IGHV5-78, IL13RA1, IL17B, IL6ST, ING1, INTS9, ISCU, ITGB1, KCNJ8, KDR, KLF10, KLF4, KLK2, KLRC4, LARP4B, LCOR, LEPROT, LGALS8, LLPH, LPP, LUZP4, LXN, MAOB,
MAPRE3, MAPT, MAX, ME1, MED24, MEIS2, MEP1A, MGRN1, MIDEAS, MTUS1, MYO9B, MYOZ2, NAP1L3, NFIB, NPAS3, NR4A1, NR4A2, NRXN3, NUDCD3, NUMB, OBSL1, OR1E1, PAFAH2, PDGFC, PDGFD,
PDLIM7, PHLDA1, PINK1, PLA2G2E, POLR2M, PPP1CB, PPP3CC, PTEN, PTGDR2, PTGER3, PTP4A1, PTPN1, PYGL, PYGM, RARRES1, RASGRF1, RDH8, REEP1, RGS11, RGS2, RP11-286E11.2, RP11-473I1.1, RP4-604K5.1, RPL27, RPL36AL,
RPS11P1, RPS27, RUNX1T1, SBSPON, SCG3, SEC31A, SELPLG, SEMA3C, SEPTIN7, SERINC5, SERPING1, SIGMAR1, SIX3, SLC6A20, SLF2, SNCA, SOS1, SPCS3, SPRR2G, SPTBN1, SSR1, SYNPO2, TARDBPP1, TCEAL2, TEF,
TENT5A, TIMP1, TLE4, TNFRSF13B, TOB1, TPM1, TRGV7, TRIOBP, TRPA1, TSC22D3, TSPY10, TSPYL1, TTLL2, TXNIP, UBC, UBE2E1, UBE2I, UGT2A3, UNC93A, UPK3B, VIPR2, WNT5A, XDH, YIPF6, YWHAH,
ZBTB1
